# negative regulation of BMP signaling pathway

Organism: Homo sapiens
Source: miEAA, miRPathDB GO Biological process mature

microRNAs (6):
- hsa-miR-146a-5p
- hsa-miR-29a-3p
- hsa-miR-503-5p
- hsa-miR-204-5p
- hsa-miR-27a-5p
- hsa-miR-127-3p
